GO term: acyloxyacyl hydrolase activity
Species: Dictyostelium discoideum
Database: Gene Ontology annotations
Description: Catalysis of the reaction: 3-(acyloxy)acyl group of bacterial toxin = 3-hydroxyacyl group of bacterial toxin + a fatty acid.
Identifier: GO:0050528
Parent terms: is a carboxylic ester hydrolase activity
Aspect: molecular function
Evidence codes: IBA biological aspect of ancestor; IEA electronic annotation

Genes annotated directly (1):
- DDB_G0272785 (hypothetical protein): enables, IEA; IBA
